Organism: Homo sapiens
Source: CellMarker 2.0
Tissue: Adrenal gland
Condition: normal

Marker genes (1):
- NCAM1 (neural cell adhesion molecule 1): reported as CD56; experiment (PMID 12915688)

Cell type: Definitive zone cell, Adrenal gland
Papers: Isolation of definitive zone and chromaffin cells based upon expression of CD56 (neural cell adhesion molecule) in the human fetal adrenal gland. The Journal of clinical endocrinology and metabolism 2003 (PMID 12915688)
